# SHOX

Organism: Homo sapiens
Source: miEAA, miRTarBase mature

microRNAs (28):
- hsa-miR-6819-3p
- hsa-miR-485-5p
- hsa-miR-6893-5p
- hsa-miR-5588-3p
- hsa-miR-130b-5p
- hsa-miR-6873-3p
- hsa-miR-4753-3p
- hsa-miR-6808-5p
- hsa-miR-4478
- hsa-miR-3929
- hsa-miR-6877-3p
- hsa-miR-4723-3p
- hsa-miR-940
- hsa-miR-665
- hsa-miR-5690
- hsa-miR-1827
- hsa-miR-6817-3p
- hsa-miR-7977
- hsa-miR-7110-3p
- hsa-miR-6769b-3p
- hsa-miR-4722-5p
- hsa-miR-7109-3p
- hsa-miR-4649-3p
- hsa-miR-6746-5p
- hsa-miR-7160-5p
- hsa-miR-6771-5p
- hsa-miR-3183
- hsa-miR-6884-5p
